Organism: Homo sapiens
Source: Enrichr library HuBMAP ASCT plus B augmented w RNAseq Coexpression
Set type: marker genes of a cell type
Resource: https://hubmapconsortium.github.io/ccf-asct-reporter/

Genes (90):
STATH, ATP12A, OR1M1, CFAP95, RNF7P1, CFAP65, VWA3B, MUC5AC, SLC6A14, SPAG6, CFAP52, CFAP100, PLEKHG7, TUBA4B, CFAP90, TEKT1, C1orf87, CYP2F1, FMO6P, WFDC2, CFAP77, PLEKHS1, GAS2L2, BPIFB1, C11orf97,
WFDC6, LYPD2, AKAP14, CYP2B7P, BPIFA2, AQP5, AMY1C, MS4A8, SNTN, OR7E122P, FAM81B, SCGB1A1, LDLRAD1, CD164L2, TEX26, SPMIP6, HSPD1P21, DRC1, SERPINB11, CFAP141, MAP3K19, EPPIN-WFDC6, STOML3, ADH7, WDR38,
SERPINB3, SLC5A8, BMP15, KRT4, ANKRD66, UGT2A2, MROH9, SPRR3, DNAH3, DNAI2, SCGB3A1, CFAP276, CYP2A13, CYP2G2P, CIMIP6, BPIFA1, CXCL17, CFAP126, BTG4, CCDC190, CFAP144, C6orf118, TMEM190, SLC25A47P1, C11orf16,
MSMB, SERPINB4, SERPINB13, SCGB2A1, FAM216B, CAPSL, CYP4B1, MORN5, SPATS1, DNAI1, CIMIP1, CLXN, TTC29, APOBEC4, CCDC60

Gene set: Submucosal Gland Collecting Duct Epithelium (id:567)
